core mediator complex
Bos taurus, Gene Ontology annotations

A protein complex that interacts with the carboxy-terminal domain of the largest subunit of RNA polymerase II and plays an active role in transducing the signal from a transcription factor to the transcriptional machinery. The core mediator complex has a stimulatory effect on basal transcription, and contains most of the same subdomains as the larger form of mediator complex -- a head domain comprising proteins known in Saccharomyces as Srb2, -4, and -5, Med6, -8, and -11, and Rox3 proteins; a middle domain comprising Med1, -4, and -7, Nut1 and -2, Cse2, Rgr1, Soh1, and Srb7 proteins; and a tail consisting of Gal11p, Med2p, Pgd1p, and Sin4p -- but lacks the regulatory subcomplex comprising Ssn2, -3, and -8, and Srb8 proteins. Metazoan core mediator complexes have similar modular structures and include homologs of yeast Srb and Med proteins.

Identifier: GO:0070847
Synonyms: C mediator complex; S mediator complex
Parent terms: is a RNA polymerase II transcription regulator complex
Aspect: cellular component
Evidence codes: IBA biological aspect of ancestor; IEA electronic annotation

Genes annotated directly (1):
- MED26 (mediator complex subunit 26): part of, IEA; IBA

Genes annotated directly: part of, IEA (10):
MED1, MED10, MED11, MED16, MED22, MED23, MED24, MED27, MED7, MED8

Genes annotated directly: part of, IBA; IEA (4):
MED17, MED20, MED31, MED4

Genes annotated directly: part of, IBA (4):
- MED14 (mediator complex subunit 14)
- MED18 (mediator complex subunit 18)
- MED6 (mediator complex subunit 6)
- MED9 (mediator complex subunit 9)
